Organism: Homo sapiens
Source: Gene Ontology annotations
Aspect: biological process
Evidence codes: IBA biological aspect of ancestor; IEA electronic annotation; IMP mutant phenotype; ISS sequence or structural similarity

Genes annotated directly (6):
- PAX2 (paired box 2): involved in, ISS
- MED1 (mediator complex subunit 1): involved in, IEA
- CLDN19 (claudin 19): involved in, IMP PMID:27593915; IMP PMID:30937396; IBA; IEA
- TBC1D32 (TBC1 domain family member 32): involved in, IMP PMID:37768732; IEA
- MFSD2A (MFSD2 lysolipid transporter A, lysophospholipid): acts upstream of or within, ISS (part of retina morphogenesis in camera-type eye; occurs in camera-type eye)
- CLDN3 (claudin 3): involved in, IMP PMID:27593915

GO term: retinal pigment epithelium development
The progression of the retinal pigment epithelium over time, from its initial formation to the mature structure. The retinal pigment epithelium is the melanin-containing layer of cells between the retina and the choroid that absorbs scattered and reflected light and removes waste products produced by the photoreceptor cells.
Identifier: GO:0003406
Parent terms: is a epithelium development; part of retina development in camera-type eye
